Gene list: small interparietal bone
Species: Mus musculus (genes given as human orthologs)
Database: Harmonizome dataset MPO Gene-Phenotype Associations
Description: reduced size of the bone of the cranium that lies above and anterior to the occipital bone in some mammals (Mammalian Phenotype Ontology, MP_0004384)
Link: http://www.informatics.jax.org/searches/Phat.cgi?id=MP:0004384
Set type: phenotype
Association: gene-phenotype associations from phenotyping studies of knockout mice
Measurement: association by various assays depending on phenotype

Genes (17):
- MSX2 (msh homeobox 2)
- WDR19 (WD repeat domain 19)
- BMP1 (bone morphogenetic protein 1)
- DLX5 (distal-less homeobox 5)
- FGFR3 (fibroblast growth factor receptor 3)
- CHUK (component of inhibitor of nuclear factor kappa B kinase complex)
- RUNX2 (RUNX family transcription factor 2)
- BMPER (BMP binding endothelial regulator)
- GJA1 (gap junction protein alpha 1)
- PRKRA (protein activator of interferon induced protein kinase EIF2AK2)
- SC5D (sterol-C5-desaturase)
- MNT (MAX network transcriptional repressor)
- RPS6KA3 (ribosomal protein S6 kinase A3)
- DKK1 (dickkopf Wnt signaling pathway inhibitor 1)
- PSIP1 (PC4 and SRSF1 interacting protein 1)
- TGFB2 (transforming growth factor beta 2)
- FOXC2 (forkhead box C2)
